BROMPHENIRAMINE
Homo sapiens, Probes & Drugs

Targets (18):
- AMPC: biochemical pActivity 6.45
- CACNA1C (calcium voltage-gated channel subunit alpha1 C): cellular pActivity 4.79
- CHRM1 (cholinergic receptor muscarinic 1): antagonist; cellular pActivity 4.7
- CHRM2 (cholinergic receptor muscarinic 2): antagonist; biochemical pActivity 5.1
- CHRM3 (cholinergic receptor muscarinic 3): antagonist
- CHRM4 (cholinergic receptor muscarinic 4): antagonist
- CHRM5 (cholinergic receptor muscarinic 5): antagonist
- DRD1 (dopamine receptor D1): biochemical pActivity 4.74
- HRH1 (histamine receptor H1): antagonist; biochemical pActivity 7.28; drug target
- HRH3 (histamine receptor H3): biochemical pActivity 4.92
- HTR2C (5-hydroxytryptamine receptor 2C): biochemical pActivity 4.82
- KCNH2 (potassium voltage-gated channel subfamily H member 2): biochemical pActivity 5.72
- SCN1A (sodium voltage-gated channel alpha subunit 1): biochemical pActivity 4.88
- SCN2A (sodium voltage-gated channel alpha subunit 2): biochemical pActivity 4.88
- SCN3A (sodium voltage-gated channel alpha subunit 3): biochemical pActivity 4.88
- SLC6A2 (solute carrier family 6 member 2): biochemical pActivity 5.33
- SLC6A3 (solute carrier family 6 member 3): biochemical pActivity 5.72
- SLC6A4 (solute carrier family 6 member 4): biochemical pActivity 7.64
